Organism: Homo sapiens
Source: Harmonizome dataset HMDB Metabolites of Enzymes
Set type: metabolite
Association: protein-metabolite associations by manual literature curation
Measurement: association by literature curation

Genes (34):
- APOA1 (apolipoprotein A1)
- APOA4 (apolipoprotein A4)
- APOA5 (apolipoprotein A5)
- APOB (apolipoprotein B)
- APOC3 (apolipoprotein C3)
- APOE (apolipoprotein E)
- CD36 (CD36 molecule (CD36 blood group))
- CEL (carboxyl ester lipase)
- CES1 (carboxylesterase 1)
- CETP (cholesteryl ester transfer protein)
- CPT1A (carnitine palmitoyltransferase 1A)
- CPT1B (carnitine palmitoyltransferase 1B)
- CPT2 (carnitine palmitoyltransferase 2)
- DGAT1 (diacylglycerol O-acyltransferase 1)
- DGAT2 (diacylglycerol O-acyltransferase 2)
- LIPA (lipase A, lysosomal acid type)
- LIPC (lipase C, hepatic type)
- LIPE (lipase E, hormone sensitive type)
- LIPF (lipase F, gastric type)
- LIPG (lipase G, endothelial type)
- LPL (lipoprotein lipase)
- MGLL (monoglyceride lipase)
- MOGAT1 (monoacylglycerol O-acyltransferase 1)
- MOGAT2 (monoacylglycerol O-acyltransferase 2)
- MOGAT3 (monoacylglycerol O-acyltransferase 3)
- MTTP (microsomal triglyceride transfer protein)
- P4HB (prolyl 4-hydroxylase subunit beta)
- PLB1 (phospholipase B1)
- PNLIP (pancreatic lipase)
- PNLIPRP1 (pancreatic lipase related protein 1)
- PNLIPRP2 (pancreatic lipase related protein 2 (gene/pseudogene))
- PNPLA3 (patatin like domain 3, 1-acylglycerol-3-phosphate O-acyltransferase)
- PNPLA4 (patatin like domain 4, phospholipase and triacylglycerol lipase)
- SLC27A1 (solute carrier family 27 member 1)

Gene set: TG(18:1(11Z)/22:1(13Z)/22:5(7Z,10Z,13Z,16Z,19Z))
Link: http://www.hmdb.ca/metabolites/HMDB49363
